Organism: Homo sapiens
Source: GenCC gene-disease validity submissions

Genes (1):
- GATA6 (GATA binding protein 6): definitive (autosomal dominant, ClinGen) PMID:10330176 PMID:16557299; strong (autosomal dominant, PanelApp Australia) PMID:19666519 PMID:20581743

Disease: GATA6-related congenital heart disease with or without pancreatic hypoplasia or diabetes
Identifier: MONDO:0100540
